GO term: phosphoribosylaminoimidazole carboxylase activity
Species: Pseudomonas aeruginosa PAO1
Database: Gene Ontology annotations
Description: Catalysis of the reaction: 5-amino-1-(5-phospho-D-ribosyl)imidazole-4-carboxylate + 2 H+ = 5-amino-1-(5-phospho-D-ribosyl)imidazole + CO2.
Identifier: GO:0004638
Parent terms: is a carboxy-lyase activity
Aspect: molecular function
Evidence codes: IBA biological aspect of ancestor; IEA electronic annotation

Genes annotated directly (1):
- purK (5-(carboxyamino)imidazole ribonucleotide synthase): enables, IEA; IBA
